NONMMUG019027
Mus musculus, miEAA, NPInter mature

microRNAs (5):
mmu-miR-18a-5p mmu-miR-18b-5p mmu-miR-493-3p mmu-miR-6361 mmu-miR-6413
